# pseudohypoparathyroidism

Organism: Rattus norvegicus
Source: Alliance of Genome Resources disease annotations
Evidence codes: IEA electronic annotation

A metal metabolism disorder that is characterized by end-organ resistance to parathyroid hormone and/or a constellation of symptoms collectively termed Albright’s hereditary osteodystrophy, which include shortening and widening of long bones located in the hand or located in the foot along with short stature, obesity, and rounded face.

Associated genes (1):
- Gnas (GNAS complex locus): implicated via orthology, IEA based on GNAS (Hsa), Gnas (Mmu)

Further genes annotated to more specific terms (2):
- Pthlh (parathyroid hormone-like hormone)
- Stx16 (syntaxin 16)

Identifier: DOID:4184
Synonyms: PHP
Parent terms: is a calcium metabolism disease; is a metal metabolism disorder; is a Metabolic Bone Diseases
Child terms with annotated genes: pseudohypoparathyroidism type 1C (1); pseudohypoparathyroidism type 1A (2); pseudohypoparathyroidism type 1B (2); pseudopseudohypoparathyroidism (1)
